# fusion of sperm to egg plasma membrane involved in single fertilization

Organism: Macaca mulatta
Source: Gene Ontology annotations
Aspect: biological process
Evidence codes: IBA biological aspect of ancestor; IEA electronic annotation

The binding and fusion of a sperm, with the plasma membrane of the oocyte as part of the process of single fertilization. In sperm with flagella, binding occurs at the posterior (post-acrosomal) region of the sperm head.

Genes annotated directly (2):
- LYZL4 (lysozyme like 4): involved in, IBA
- SPACA5 (sperm acrosome associated 5): involved in, IBA

Genes annotated directly: involved in, IBA; IEA (10):
- EQTN (equatorin)
- FIMP1 (fertilization-influencing membrane protein 1)
- IZUMO1 (izumo sperm-oocyte fusion 1)
- IZUMO1R (IZUMO1 receptor, JUNO)
- LYZL6 (lysozyme like 6)
- SOFU1 (sperm-oocyte fusion factor 1)
- SPACA3 (sperm acrosome associated 3)
- SPACA6 (sperm acrosome associated 6)
- SPESP1 (sperm equatorial segment protein 1)
- TMEM95 (transmembrane protein 95)

Genes annotated directly: involved in, IEA (5):
CD9 DCST1 SPAM1 SPATA46 SPPL2C

Identifier: GO:0007342
Parent terms: is a cellular process involved in reproduction in multicellular organism; part of single fertilization
